Gene list: PMC5884424-NIHMS74384-supplement-Supplementary Table 9.Xlsx-Deg CMP Vs LMPP up-Unnamed 0
Species: Homo sapiens
Database: Enrichr library Rummagene signatures
Study: PMC5884424
Set type: gene sets mined from supplementary tables of open-access papers
Resource: https://rummagene.com/

Labelled up (156):
TC2N, LDHB, AMHR2, ZBTB16, ACSM1, MINPP1, PUDP, KIT, NVL, STRADB, PLS3, PNMT, C1GALT1C1, LYSMD1, KEL, CCNB2, GATA1, SRPRB, TESK2, INHBA, MACIR, TXNL4B, RAD51, EREG, MCM4,
KCNH2, BRIP1, FASTKD2, FHL2, MUC1, TLCD3A, SLCO4A1, PHYH, PDLIM1, HBB, HLTF, TFR2, UMPS, MICAL2, HEG1, MND1, ZCCHC18, AP2B1, TSN, MCM8, PDZD8, CA2, DHCR24, VDAC1, B3GALT2,
PLIN2, NOLC1, CD38, SVOPL, GLYCTK, MVB12A, ZCCHC12, USP13, CASP9, TMEM94, CAPN11, PDIA6, FREM1, CMPK2, CDC6, CENPO, SERPINB1, EIF2A, ACLY, GCNT4, CARD9, EPOR, TPSB2, TPSAB1, GNL3,
ASH2L, HSPA5, MAP7D2, DNAJC6, PCLAF, HSPD1, SYT4, CPVL, TCN2, GPR61, ZEB2, ZNF184, CD2BP2, TRMO, MGST1, NARS2, MS4A4E, FBXO7, CXADR, APEX2, MRPS22, NUP155, MPO, ACADM, ATP6V0A2,
MS4A2, CDC45, FAM178B, ZNF880, GPR137B, TMPO, TBL3, ETV5, VMP1, NCAPG2, UBL4A, HYAL3, MPP1, BEND7, KIF2C, PLXDC2, TPST1, IPO5, PHTF1, ACSM3, KIF15, CEP97, ARV1, HBS1L, DARS1,
CLU, STXBP6, GOT1, HDC, KCTD15, MCM10, MECOM, CSF2RB, MS4A3, CNRIP1, CFH, POLR1B, UBE2T, DHRS9, CHD7, ALDH1B1, FANCI, KLHL27, RPGRIP1, CXXC1, ATAD5, H2AC4, HBD, HNRNPLL, AURKB,
EPB42, MS4A4A, CLSPN, TWSG1, H2AC8, CDK1
